Gene set: regulation of synaptic transmission, GABAergic
Species: Homo sapiens
Database: Harmonizome dataset GO Biological Process Annotations 2025
Description: Any process that modulates the frequency, rate or extent of GABAergic synaptic transmission, the process of communication from a neuron to another neuron across a synapse using the neurotransmitter gamma-aminobutyric acid (GABA). (Gene Ontology, GO_0032228)
Link: http://amigo.geneontology.org/amigo/term/GO:0032228
Set type: biological process
Association: gene-biological process associations from curated gene annotations
Measurement: association by literature curation

Genes (21):
- CNTNAP4 (contactin associated protein family member 4)
- ZDHHC3 (zDHHC palmitoyltransferase 3)
- HAP1 (huntingtin associated protein 1)
- STXBP1 (syntaxin binding protein 1)
- NPAS4 (neuronal PAS domain protein 4)
- PLCL1 (phospholipase C like 1 (inactive))
- NRXN1 (neurexin 1)
- NLGN1 (neuroligin 1)
- NALCN (sodium leak channel, non-selective)
- NPS (neuropeptide S)
- CLN3 (CLN3 lysosomal/endosomal transmembrane protein, battenin)
- NLGN2 (neuroligin 2)
- ADRA1A (adrenoceptor alpha 1A)
- SYN3 (synapsin III)
- ZDHHC12 (zDHHC palmitoyltransferase 12)
- BAIAP3 (BAI1 associated protein 3)
- PLCL2 (phospholipase C like 2)
- SLC38A1 (solute carrier family 38 member 1)
- DRD2 (dopamine receptor D2)
- KCNK2 (potassium two pore domain channel subfamily K member 2)
- USP46 (ubiquitin specific peptidase 46)
